csn5
Homo sapiens, Harmonizome dataset GeneRIF Biological Term Annotations

Set type: biological term
Association: gene-biological term associations from literature-supported statements describing functions of genes
Measurement: association by literature curation

Genes (10):
- CDKN1B (cyclin dependent kinase inhibitor 1B)
- CENPT (centromere protein T)
- CENPW (centromere protein W)
- COPS4 (COP9 signalosome subunit 4)
- COPS5 (COP9 signalosome subunit 5)
- COPS8 (COP9 signalosome subunit 8)
- GPS1 (G protein pathway suppressor 1)
- MDM2 (MDM2 proto-oncogene)
- SIAH1 (siah E3 ubiquitin protein ligase 1)
- TP53 (tumor protein p53)
